Organism: Danio rerio
Source: Gene Ontology annotations
Aspect: biological process
Evidence codes: IDA direct assay

Genes annotated directly (1):
- nlrc5 (NLR family, CARD domain containing 5): acts upstream of or within, IDA PMID:29454830

GO term: cellular response to virus
Any process that results in a change in state or activity of a cell (in terms of movement, secretion, enzyme production, gene expression, etc.) as a result of a stimulus from a virus.
Identifier: GO:0098586
Parent terms: is a response to virus
